Organism: Mus musculus
Source: Alliance of Genome Resources disease annotations
Evidence codes: IEA electronic annotation

Associated genes (1):
- Trpv3 (transient receptor potential cation channel, subfamily V, member 3): implicated via orthology, IEA based on TRPV3 (Hsa)

Disease: focal nonepidermolytic palmoplantar keratoderma 2
A focal nonepidermolytic palmoplantar keratoderma that has material basis in heterozygous mutation in the TRPV3 gene on chromosome 17p13.2.
Identifier: DOID:0111711
Synonyms: FNEPPK2
Parent terms: is a autosomal dominant disease; is a focal nonepidermolytic palmoplantar keratoderma
